calcium ion transmembrane transporter activity (GO:0015085)
Drosophila melanogaster, FlyEnrichr library GO Molecular Function 2018

Set type: genes annotated to a Gene Ontology molecular function

Genes (28):
MCU, pyx, Trpml, Trpgamma, CG17167, TrpA1, pain, brv2, CG1090, zyd, Pkd2, nompC, trp, brv3, SERCA, wtrw, trpl, rdgB, CG45063, brv1, iav, Prestin, fwe, SPoCk, CG45062,
Nckx30C, CG12061, PMCA
